Disease: blastomycosis
Species: Rattus norvegicus
Database: Alliance of Genome Resources disease annotations
Description: A primary systemic mycosis that results in a systemic fungal infection, has material basis in Blastomyces dermatitidis, transmitted by airborne spores and has symptom skin lesions, has symptom lung lesions and has symptom pleural thickening.
Identifier: DOID:12663
Synonyms: blastomyces dermatitidis Infection; blastomycoses; blastomycotic infection; Chicago disease; Gilchrist's Disease; Gilchrist Disease
Parent terms: is a primary systemic mycosis; is a dermatomycosis; is a Fungal Lung Diseases
Evidence codes: IEA electronic annotation

Associated genes (1):
- Gc (vitamin D binding protein): implicated via orthology, IEA based on GC (Hsa)
